amelogenesis imperfecta type 4
Caenorhabditis elegans, Alliance of Genome Resources disease annotations

An amelogenesis imperfecta which can has material basis in mutation in the DLX3 gene.

Identifier: DOID:0110053
Synonyms: AI4; AIHHT; Amelogenesis Imperfecta, Hypomaturation-Hypoplastic Type, with Taurodontism; amelogenesis imperfecta type IV; HYPOMATURATION-HYPOPLASTIC AMELOGENESIS IMPERFECTA WITH TAURODONTISM
Parent terms: is a autosomal dominant disease; is a amelogenesis imperfecta
Evidence codes: IEA electronic annotation

Associated genes (1):
- ceh-43 (Homeobox domain-containing protein;Homeobox protein ceh-43): implicated via orthology, IEA based on DLX3 (Hsa)
